Organism: Mus musculus
Source: miEAA, GO Annotations indirect mature

microRNAs (100):
mmu-let-7b-5p, mmu-miR-103-3p, mmu-miR-106a-5p, mmu-miR-1187, mmu-miR-1198-5p, mmu-miR-122-5p, mmu-miR-124-3p, mmu-miR-125b-5p, mmu-miR-126a-3p, mmu-miR-129-1-3p, mmu-miR-129-2-3p, mmu-miR-133a-3p, mmu-miR-135a-5p, mmu-miR-139-5p, mmu-miR-141-3p, mmu-miR-145a-5p, mmu-miR-149-5p, mmu-miR-151-5p, mmu-miR-155-5p, mmu-miR-15a-5p, mmu-miR-16-5p, mmu-miR-17-5p, mmu-miR-181a-5p, mmu-miR-188-5p, mmu-miR-1896,
mmu-miR-18a-5p, mmu-miR-1936, mmu-miR-1983, mmu-miR-19b-3p, mmu-miR-1a-3p, mmu-miR-200a-3p, mmu-miR-200b-3p, mmu-miR-204-5p, mmu-miR-208a-5p, mmu-miR-20a-5p, mmu-miR-211-5p, mmu-miR-223-3p, mmu-miR-24-3p, mmu-miR-26a-5p, mmu-miR-296-3p, mmu-miR-297a-5p, mmu-miR-298-5p, mmu-miR-29a-3p, mmu-miR-29b-3p, mmu-miR-301b-3p, mmu-miR-3065-5p, mmu-miR-3074-2-3p, mmu-miR-3087-3p, mmu-miR-3090-5p, mmu-miR-3095-5p,
mmu-miR-30e-5p, mmu-miR-324-3p, mmu-miR-329-3p, mmu-miR-340-5p, mmu-miR-346-3p, mmu-miR-3470b, mmu-miR-362-3p, mmu-miR-362-5p, mmu-miR-377-3p, mmu-miR-381-3p, mmu-miR-3964, mmu-miR-412-3p, mmu-miR-425-5p, mmu-miR-448-3p, mmu-miR-466a-5p, mmu-miR-466d-5p, mmu-miR-466e-5p, mmu-miR-466f-3p, mmu-miR-466h-5p, mmu-miR-466i-3p, mmu-miR-466i-5p, mmu-miR-466j, mmu-miR-466k, mmu-miR-466l-3p, mmu-miR-466l-5p,
mmu-miR-466m-3p, mmu-miR-466m-5p, mmu-miR-466n-5p, mmu-miR-466o-3p, mmu-miR-466p-5p, mmu-miR-494-3p, mmu-miR-504-5p, mmu-miR-5098, mmu-miR-5101, mmu-miR-511-3p, mmu-miR-5110, mmu-miR-539-3p, mmu-miR-541-5p, mmu-miR-582-5p, mmu-miR-615-5p, mmu-miR-669f-3p, mmu-miR-669i, mmu-miR-669j, mmu-miR-669m-5p, mmu-miR-697, mmu-miR-758-3p, mmu-miR-7b-5p, mmu-miR-873a-5p, mmu-miR-9-5p, mmu-miR-96-3p

microRNA set: insulin receptor binding (GO:0005158)
